# regulation of peptidyl-tyrosine phosphorylation

Organism: Mus musculus
Source: Gene Ontology annotations
Aspect: biological process
Evidence codes: IDA direct assay; IGI genetic interaction; IMP mutant phenotype; ISO sequence orthology

Any process that modulates the frequency, rate or extent of the phosphorylation of peptidyl-tyrosine.

Genes annotated directly (21):
- Egf (epidermal growth factor): acts upstream of or within, IDA PMID:11940581
- Egfr (epidermal growth factor receptor): acts upstream of or within, IMP PMID:11940581 | involved in, ISO
- Epha7 (Eph receptor A7): involved in, IDA PMID:11089974; ISO
- Ifnar1 (interferon (alpha and beta) receptor 1): acts upstream of or within, IMP PMID:21606371
- Il7 (interleukin 7): acts upstream of or within, IDA PMID:29581031
- Il9 (interleukin 9): acts upstream of or within, IDA (occurs in neuron; has input Stat3) PMID:18551134; IDA (occurs in neuron; has input Stat1) PMID:18551134; IGI with Il9r (has input Stat1) PMID:30082831
- Il9r (interleukin 9 receptor): acts upstream of or within, IGI with Il9 (has input Stat1) PMID:30082831
- Lonp1 (lon peptidase 1, mitochondrial): acts upstream of or within, IDA (has input Irs2) PMID:9813005
- Nucleolin (nucleolin multifunctional protein): acts upstream of or within, IDA (has input Irs2) PMID:9813005; IDA (has input Irs1) PMID:9813005
- Pdcl3 (phosducin-like 3): acts upstream of or within, ISO (regulates peptidyl-tyrosine phosphorylation)
- Pdgfa (platelet derived growth factor, alpha): acts upstream of or within, IDA PMID:11940581
- Pdgfb (platelet derived growth factor subunit B): acts upstream of or within, IDA PMID:11940581
- Pdgfc (platelet-derived growth factor, C polypeptide): acts upstream of or within, IDA PMID:11940581
- Pdgfd (platelet-derived growth factor, D polypeptide): acts upstream of or within, IDA PMID:11940581
- Pdgfrb (platelet derived growth factor receptor, beta polypeptide): acts upstream of or within, IMP PMID:11940581
- Ppp2r5b (protein phosphatase 2, regulatory subunit B', beta): acts upstream of or within, ISO PMID:19029245
- Prkca (protein kinase C, alpha): acts upstream of or within, IMP PMID:11940581
- Prkce (protein kinase C, epsilon): acts upstream of or within, IMP PMID:11940581
- Tmem102 (transmembrane protein 102): acts upstream of or within, IMP PMID:23620790
- Zfp592 (zinc finger protein 592): acts upstream of or within, IDA (has input Irs2) PMID:9813005
- Zzef1 (zinc finger, ZZ-type with EF hand domain 1): acts upstream of or within, IMP (has output PR:000046192) PMID:33158444

Genes annotated directly: involved in, ISO (4):
Ptpn22 Hrg Itgb2 Itgb2l

Further genes annotated to more specific terms (138):
Isl1, Nrg1, Vegfc, Areg, Ifng, Lrrk1, Il12a, Sfrp1, Socs1, Il3, Spink1, Abi3, Dok7, Lif, Thbs4, Rictor, Tsg101, Vegfa, Chmp6, Sh2d1b1, Il5, Cck, Il15, Ighe, Rap2b,
Dmtn, Ift54, Ptpn1, Ptpn2, Tgfa, Parp9, Ighm, Fgf8, Il11, Angpt1, Zgpat, Lck, Vegfb, Sh2d1b2, Il21, Tspan9, Cd80, Ins2, Pecam1, Fgfr3, Arhgef2, Erbb4, Cd3e, Abi2, Igf1,
Angpt4, Nedd9, Il22, Plpp3, Iqgap1, Il6, Cntn1, Cd4, Il18, Il31ra, Csf1r, Reln, Ptpn6, Vps25, Cass4, Dvl2, Errfi1, Tnfrsf18, Il13, Il22ra2, Jak2, Tnfrsf14, Pibf1, Adnp, Fgf10,
Yes1, Src, Osm, Socs4, Unc119, Cnot7, Il13ra1, Lilra5, Htr2a, Ptprc, Cadm4, Mtor, Kit, Hsph1, Arrb2, Il2, Ctnnd1, Hes1, Syk, Ctf1, Icam1, Fcer1a, Cd24a, Hpx, Parp14,
Pdgfra, Ripk2, Cav1, Gusb, Socs5, Ptprz1, Gprc5a, Ptk6, Rap2c, Cntf, Ehd4, Bank1, Srcin1, Adipoq, Fgf7, Itgb1, Cspg4, Kitl, Clec7a, Sfrp2, Tlr4, Fyn, Mlst8, Musk, Itgb3,
Nod2, Samsn1, Il4ra, Arl2bp, Tnk2, Wnt3a, Hnf4a, Zfyve28, Tnfsf18, Ggnbp2, Abi1, Hbegf, Il4

Identifier: GO:0050730
Parent terms: is a regulation of protein phosphorylation
Regulates: regulates peptidyl-tyrosine phosphorylation
Child terms with annotated genes: regulation of tyrosine phosphorylation of STAT protein (39); positive regulation of peptidyl-tyrosine phosphorylation (106); negative regulation of peptidyl-tyrosine phosphorylation (33); regulation of protein tyrosine kinase activity (30); regulation of peptidyl-tyrosine autophosphorylation (3)
